Organism: Mus musculus
Source: miEAA, NPInter mature

microRNAs (13):
mmu-miR-103-3p, mmu-miR-107-3p, mmu-miR-15a-5p, mmu-miR-15b-5p, mmu-miR-16-5p, mmu-miR-1907, mmu-miR-195a-5p, mmu-miR-322-5p, mmu-miR-497a-5p, mmu-miR-503-5p, mmu-miR-6342, mmu-miR-6353, mmu-miR-6419

microRNA set: NONMMUG019218
